# 46,XY disorder of sex development due to 5-alpha-reductase 2 deficiency

Organism: Homo sapiens
Source: GenCC gene-disease validity submissions

Genes (1):
- SRD5A2 (steroid 5 alpha-reductase 2): strong (autosomal recessive, Labcorp Genetics (formerly Invitae)) PMID:1406794 PMID:1944596; supportive (autosomal recessive, Orphanet) PMID:8723114 PMID:9497950; strong (autosomal recessive, PanelApp Australia) PMID:1944596 PMID:12843198

Identifier: MONDO:0009923
